Set: PMC9724253-12920 2022 1407 MOESM1 ESM.pdf-188-TET2 TET2
Species: Homo sapiens
Database: Enrichr library Rummagene transcription factors
Study: PMC9724253
Set type: gene sets mined from supplementary tables of open-access papers
Resource: https://rummagene.com/

Genes (37):
TEX15, TEX2, TEX264, TEX29, TEX35, TEX36, TEX38, TFAP2A, TFCP2L1, TFDP2, TFG, TFRC, TGFB2, TGFBR3, TGIF1, TGOLN2, THADA, THG1L, THTPA, THYN1, TICRR, TINF2, TIPARP, TJP1, TJP2,
TKT, TKTL1, TLE3, TLR1, TLR3, TLR7, TM2D2, TM9SF1, TMC2, TMC5, TMCC1, TMED10
